positive regulation of cell division (GO:0051781)
Caenorhabditis elegans, WormEnrichr library GO Biological Process GeneRIF

Set type: genes linked to the term through PubMed papers that mention both

Genes (16):
- pinn-1 (Peptidyl-prolyl cis-trans isomerase)
- mig-5 (Segment polarity protein dishevelled homolog mig-5)
- med-2 (GATA-type domain-containing protein)
- gld-2 (Poly(A) RNA polymerase gld-2;polynucleotide adenylyltransferase)
- alg-1 (Protein argonaute-1)
- bed-3 (Zinc finger BED domain-containing protein 3)
- sydn-1 (Synaptic defective enhancer 1)
- sep-1 (Separin homolog sep-1)
- dsh-2 (DiSHevelled related)
- let-7 (ncRNA)
- cdc-25.1 (M-phase inducer phosphatase cdc-25.1)
- med-1 (GATA-type domain-containing protein)
- let-99 (Protein let-99)
- dapk-1 (Death-associated protein kinase dapk-1;non-specific serine/threonine protein kinase)
- blmp-1 (B lymphocyte-induced maturation protein 1 homolog)
- pph-6 (Serine/threonine-protein phosphatase 6 catalytic subunit)
